# amylin receptor 3 signaling pathway

Organism: Canis lupus familiaris
Source: Gene Ontology annotations
Aspect: biological process
Evidence codes: IEA electronic annotation

The series of molecular signals initiated by an extracellular amylin, or another ligand, combining with an amylin receptor 3 (AMY3), a G protein-coupled receptor complex, on the surface of the target cell. The AMY3 signaling pathway can also be initiated by the amyloid-beta complex. AMY3 signaling results in increased import of calcium ions into the cytosol across plasma membrane, increased phosphorylation of ERK1/2, Act, and a PKA regulatory subunit II, as well as increased expression of cFos.

Genes annotated directly (2):
- CALCR (calcitonin receptor): involved in, IEA
- IAPP (islet amyloid polypeptide): involved in, IEA

Identifier: GO:0150061
Synonyms: AMY3 signaling pathway
Parent terms: is a amylin receptor signaling pathway
